GO term: translational initiation
Species: Sus scrofa
Database: Gene Ontology annotations
Description: The process preceding formation of the peptide bond between the first two amino acids of a protein. This includes the formation of a complex of the ribosome, mRNA or circRNA, and an initiation complex that contains the first aminoacyl-tRNA.
Identifier: GO:0006413
Synonyms: translation initiation
Parent terms: is a metabolic process; part of translation
Child terms with annotated genes: cytoplasmic translational initiation (28); mitochondrial translational initiation (1)
Aspect: biological process
Evidence codes: IBA biological aspect of ancestor; IEA electronic annotation; ISS sequence or structural similarity

Genes annotated directly (1):
- ABCF1 (ATP binding cassette subfamily F member 1): involved in, ISS

Genes annotated directly: involved in, IBA; IEA (6):
- EIF3D (eukaryotic translation initiation factor 3 subunit D)
- EIF4G1 (eukaryotic translation initiation factor 4 gamma 1)
- EIF3K (eukaryotic translation initiation factor 3 subunit K)
- EIF2B1 (eukaryotic translation initiation factor 2B subunit alpha)
- EIF3H (eukaryotic translation initiation factor 3 subunit H)
- EIF2B2 (eukaryotic translation initiation factor 2B subunit beta)

Genes annotated directly: involved in, IEA; IBA (9):
EIF1AX EIF1AY EIF2A EIF3C EIF3F EIF4E EIF4E1B EIF4E2 EIF4E3

Genes annotated directly: involved in, IEA (20):
- DHX29 (DExH-box helicase 29)
- EIF2S1 (eukaryotic translation initiation factor 2 subunit alpha)
- EIF1AD (eukaryotic translation initiation factor 1A domain containing)
- EIF1 (eukaryotic translation initiation factor 1)
- DDX3X (DEAD-box helicase 3 X-linked)
- EIF5 (eukaryotic translation initiation factor 5)
- LOC102161719 (eukaryotic translation initiation factor 3 subunit B)
- MTFMT (mitochondrial methionyl-tRNA formyltransferase)
- EIF1B (eukaryotic translation initiation factor 1B)
- I3LLC8
- EIF2D (eukaryotic translation initiation factor 2D)
- EIF3G (eukaryotic translation initiation factor 3 subunit G)
- DHX33 (DEAH-box helicase 33)
- MTIF3 (mitochondrial translational initiation factor 3)
- DENR (density regulated re-initiation and release factor)
- EIF2S2 (eukaryotic translation initiation factor 2 subunit beta)
- EIF3I (eukaryotic translation initiation factor 3 subunit I)
- MTIF2 (mitochondrial translational initiation factor 2)
- EIF6 (eukaryotic translation initiation factor 6)
- EIF2B5 (eukaryotic translation initiation factor 2B subunit epsilon)

Genes annotated directly: involved in, IBA (5):
- A0A8W4FH38
- EIF5B (eukaryotic translation initiation factor 5B)
- ABCE1 (ATP binding cassette subfamily E member 1)
- EIF4G3 (eukaryotic translation initiation factor 4 gamma 3)
- EIF4G2 (eukaryotic translation initiation factor 4 gamma 2)

Further genes annotated to more specific terms (13):
- EIF3M (eukaryotic translation initiation factor 3 subunit M)
- EIF3E (eukaryotic translation initiation factor 3 subunit E)
- MCTS1 (MCTS1 re-initiation and release factor)
- EIF3J (eukaryotic translation initiation factor 3 subunit J)
- EIF2S3B
- EIF3A (eukaryotic translation initiation factor 3 subunit A)
- EIF4A1 (eukaryotic translation initiation factor 4A1)
- EIF2B3 (eukaryotic translation initiation factor 2B subunit gamma)
- EIF2S3 (eukaryotic translation initiation factor 2 subunit gamma)
- LOC100738684 (malignant T-cell-amplified sequence 1)
- EIF3L (eukaryotic translation initiation factor 3 subunit L)
- LOC100624149 (eukaryotic translation initiation factor 2 subunit 3)
- SLBP (stem-loop histone mRNA binding protein)
